Organism: Bos taurus
Source: Gene Ontology annotations
Aspect: biological process
Evidence codes: IBA biological aspect of ancestor; IEA electronic annotation; ISS sequence or structural similarity

Genes annotated directly (5):
- CYBA (cytochrome b-245 alpha chain): involved in, IBA; IEA
- NOX5 (NADPH oxidase 5): involved in, IBA; IEA
- RAC1 (Rac family small GTPase 1): involved in, IEA
- NCF1 (neutrophil cytosolic factor 1): involved in, IBA; IEA | acts upstream of or within positive effect, ISS
- CYBB (cytochrome b-245 beta chain): involved in, ISS; IBA; IEA

Genes annotated directly: involved in, IBA (7):
DUOX1 DUOX2 NCF2 NOX3 NOX4 NOXO1 SH3PXD2B

GO term: superoxide anion generation
The enzymatic generation of superoxide, the superoxide anion O2- (superoxide free radical), or any compound containing this species, by a cell in response to environmental stress, thereby mediating the activation of various stress-inducible signaling pathways.
Identifier: GO:0042554
Synonyms: superoxide release
Parent terms: is a superoxide metabolic process
